Relations of Homo sapiens TASP1 in MSigDB transcription factor motif sets, through Pathway Commons

TASP1 has its expression controlled by CDX2; FOXJ2; STAT5A.